Organism: Rattus norvegicus
Source: Gene Ontology annotations
Aspect: molecular function
Evidence codes: ISO sequence orthology

Genes annotated directly (1):
- Fcar: enables, ISO

GO term: IgA receptor activity
Combining with an immunoglobulin of an IgA isotype via the Fc region, and transmitting the signal from one side of the membrane to the other to initiate a change in cell activity.
Identifier: GO:0019766
Parent terms: is a immunoglobulin receptor activity
